SHANK2
Homo sapiens, Harmonizome dataset Pathway Commons Protein-Protein Interactions

SH3 and multiple ankyrin repeat domains 2. This gene encodes a protein that is a member of the Shank family of synaptic proteins that may function as molecular scaffolds in the postsynaptic density of excitatory synapses. Shank proteins contain multiple domains for protein-protein interaction, including ankyrin repeats, and an SH3 domain. This particular family member contains a PDZ domain, a consensus sequence for cortactin SH3 domain-binding peptides and a sterile alpha motif. The alternative splicing demonstrated in Shank genes has been suggested as a mechanism for regulating the molecular structure of Shank and the spectrum of Shank-interacting proteins in the postsynaptic densities of the adult and developing brain. Alterations in the encoded protein may be associated with susceptibility to autism spectrum disorder. Alternative splicing results in multiple transcript variants. [provided by RefSeq, Feb 2014] (NCBI Entrez Gene Database, 22941)

Link: http://www.ncbi.nlm.nih.gov/gene/22941
Set type: interacting protein
Association: protein-protein associations from low-throughput or high-throughput protein-protein interaction data
Measurement: association by data aggregation

Genes (356):
JUN RAG1 UQCRFS1 SH3RF1 TPH1 TRPS1 ABCB1 CNOT4 ELFN1 NCOR1 KALRN SMARCA5 TRAP1 PDE4D FASTKD1 HK1 SKI DHX58 RPS21 TENM2 CDC42EP1 MUC3A NCK1 TLE3 CEP55
H2AC4 PRRC2A BUB1 RUNX1 FAM222A SDF4 UBA1 ABCA9 CFL1 DLGAP1 DACT1 WDCP POP4 LUZP1 CCM2L NAV3 GEMIN5 CEP97 GPR158 MAGI1 RBM10 ZNF541 UBA52 DDX51 CSMD2
ARFGAP1 SHE BRWD1 MAX GABRR1 RALGAPA1 MTRF1 TPP1 ABRA TUBB6 ZBTB40 GFPT1 CDK5RAP2 ITGAL PITX2 KIAA0319 SMC6 DYNLRB1 HCFC2 PLA2G4A PFDN2 FN1 CRK HSD17B4 CNOT2
DLGAP3 KPNB1 SYNE1 QPCTL CLSTN1 ARID5B RBFA DLG4 MAP3K1 ZNF106 TEX2 ZNF740 GRB2 TUBA4A DDX24 DIRAS2 HNRNPC BAIAP2 DYNLL2 CPSF2 HOXA10 NPC1L1 ERP44 CYBA SQOR
BRD10 RPS27L PALD1 CLEC11A TMEM131L WDFY3 FOSL2 PADI2 PLCG1 SLC25A10 MRTFA KARS1 FAM222B HIRA SMAD4 USP36 AGPAT1 TNPO1 ARG1 FRMPD4 FOXC2 SSTR2 ADGRB2 SBNO2 ARID4B
POLR3A SLC9A3 PPIP5K2 CACNA1G CNOT12 CCP110 SPATA31H1 PRR11 RUNX2 MYO1D TAF2 LRP1B PHF6 TXN DYNLL1 IMMT FLNA GSK3B CTBP1 FZD10 FAF2 SRC LBX2 MAP7D1 ZNF354B
ANLN KANK2 ACACB RPRD2 CEP170 LOX ARHGEF7 MFHAS1 OBSCN KIF20B MRPL14 EPC1 PGD PCBP2 TUFM CBFB BACH1 CYP2U1 FERMT3 CHAF1B AHNAK2 CNOT3 KLF10 BAIAP2L1 SETX
ZC3H18 DNM2 HSPB1 ST6GALNAC6 MYO5A CALCOCO2 PRG4 BAHCC1 TDG BICRA AGK LCN12 RBFOX2 RPS2 PHF20 SDHA NPTX2 IL1B ATP5PO ACTC1 KIF12 CTR9 NUP98 IGF2BP2 ADGRL2
H2BC14 PASK DDX47 FANCM SACS CAVIN3 MATN4 DNAJB12 PML TNFRSF18 UBAP2L MRGBP DYNC1LI1 PIK3R1 CDC26 BPTF MCF2L2 EXOSC1 PREX2 H3-3A CSF1 RRM1 CNTN5 USP10 CNOT11
ZBTB18 AP4B1 FAM117B CROCC OPHN1 RAD50 NRDC TRRAP CALD1 SUCLG2 ALPK3 SERPINH1 PRKAR1B SGO2 ATP5F1C TBL2 TRPM1 H2AZ1 PSMD2 NFIL3 YAF2 ATP6V1D POLG EP400 CFAP91
LGALS1 ZZEF1 CENPV C4A PLEKHH1 UBTF KMT2A FZR1 MED12L TRABD2A ABCA1 XYLT1 LGALS7B DUSP15 AJAP1 RPL26L1 INSM1 HOXB5 ZNF703 SNRPD2 DIP2B CDV3 LIMS1 PLOD2 DLGAP2
OBI1 ERBIN PKM SNX19 DLGAP4 ZNF586 CKAP4 WIPF1 AIFM2 NLK EHHADH ACACA GTF3C4 TNS2 PDS5B PPA2 MIB1 SAMD9L MAGEB10 NAIP DENND6B NCOR2 PDHA2 RPS16 DENND3
MYC OTUD4 NOMO2 PTBP1 MAP3K7 PSMA3 MUC5AC MAST4 RANBP2 TMPRSS11A ETV3 HADHB MYO18A FRMD6 MCTP2 TUBB3 CTTN ZC3H7B ADAMTS20 RPP30 TNR DPM1 H1-1 RAB11FIP5 SIPA1L3
NPR1 AHNAK RFX7 MIDEAS IL16 MAP3K5 ZFHX3 ADNP ATM TRAK1 RRP1B MAP1A KCNG3 XKRX RBM39 SUCLG1 MCM4 SHARPIN SEC11C ADGRL1 PDLIM4 SMTN ETV6 DNAH8 RIMS2
RANGAP1 SMYD4 USP48 SNRPF PPP2R3B PSMC1
